Phenotype: Macroorchidism, postpubertal
Species: Homo sapiens
Database: Human Phenotype Ontology gene annotations
Identifier: HP:0002050
Parent terms: is a Macroorchidism

Genes with this phenotype in their diseases (2):
- FMR1 (fragile X messenger ribonucleoprotein 1): fragile X syndrome (OMIM:300624)
- CYP19A1 (cytochrome P450 family 19 subfamily A member 1): Aromatase deficiency (ORPHA:91, frequent)
